# Med (Medea) (part 2 of 2)

Organism: Drosophila melanogaster
Source: GTRD 18.06
Method: at least one ChIP-seq meta-cluster of the factor in the promoter, -1000 to +100 bp from the transcription start site

Bound genes, continued:
CG4282, 128up, asRNA:CR44019, CG16903, side, brwl, Tina-1, uri, csw, rdgA, Obp99b, cv-d, Myd88, pre-mod(mdg4)-Y, CG7006, CG17570, sbb, nanos, CG12096, Ppa, Su(var)3-3, lncRNA:CR46243, DCP2, CG17202, snoRNA:Me28S-G2173,
plu, lncRNA:CR44068, mir-4975, CG1951, mlt, mir-4942, CycG, PMCA, Naa60, cv-2, FBgn0015393, Ids, CG11737, CG5746, CG12818, CG9992, Chd1, Adsl, lncRNA:CR43130, GstE1, IntS10, CG11980, Mct1, sli, lncRNA:CR44966,
Lap1, CG12608, CG1360, Mical, ed, a6, ArfGAP1, Nrx-1, AP-2alpha, Cyfip, Dscam1, CG3894, FBgn0265191, dpa, CG6693, Ptpmeg, betaggt-I, CG7139, crb, ckn, Patsas, snoRNA:Dek-a, AMPdeam, CG9175, lncRNA:CR42794,
Vlet, CG32318, snRNA:U1:95Ca, Col4a1, Pgant9, BRWD3, cav, CAH3, CG32264, CG10366, lncRNA:CR45168, stai, blw, corto, lncRNA:CR45632, Nedd8, CG18661, PAN2, lncRNA:CR43644, nes, MEP-1, CG4199, rudhira, RpS25, CG8620,
Bap55, gsb, Gclc, Pli, Kat60, COX5B, ths, Cdc6, snoRNA:Me18S-C1096, CG9114, CG9636, Brd8, CG13016, Fmo-2, Ctu2, p24-1, Myo31DF, RpL13A, KP78b, CG15118, CG1824, robo2, SerRS, Vha13, hdm,
CG34309, apt, Fbxl4, VhaSFD, CalpC, CG30394, Cht11, pygo, asRNA:CR43481, loj, Traf4, CG10286, uzip, Lrp4, Cam, RapGAP1, CG7156, CG3552, eEF5, lncRNA:CR45517, EDTP, CG42331, CG31287, Mitofilin, smg,
Hsc70-3, CG13692, CG31689, Asap, CG12851, CG13667, Nubpl, levy, bel, Sulf1, Sara, erm, CG6712, sds22, asRNA:CR45928, CG13955, APP-BP1, pre-mod(mdg4)-B, CG1275, CstF64, Alg3, sick, Sarm, luna, Vps35,
CG8950, CG7991, sut1, SppL, Gabat, Vps13, Rtca, CG3817, lncRNA:CR30055, tRNA:Phe-GAA-1-4, lncRNA:CR44994, Nup35, CG18528, Polr2B, Hr4, ebi, mir-14, Ada2b, CG11034, Dok, CG34459, Pez, mei-38, senju, Fam92,
ash1, CG10405, CG6287, sgll, Fatp3, Syt14, Cht2, Egm, CG8272, mir-9377, Hsc70-5, CG17544, lncRNA:CR45973, RabGGTa, Ptx1, Naa40, PHDP, asRNA:CR43957, unc-4, lin, CG7824, sigmar, lncRNA:CR44103, CG10898, yata,
CG43795, mtsh, mbc, tey, CG32147, CG8360, Trp1, BtbVII, yki, Gbs-76A, U2af50, Bka, Tom40, tRNA:Tyr-GTA-1-7, MICAL-like, CG31211, CG1344, SoxN, Aldh, CG14543, RNaseZ, ND-PDSW, Kul, Hmbs, CG43954,
CG8003, amrt, lncRNA:CR44339, RpS3A, CG6428, Roe1, asRNA:CR44872, dre4, kz, sle, Rpt6, Gfat2, CG33080, Syx16, MED4, CG6695, Deaf1, pre-mod(mdg4)-X, BuGZ, cm, ave, CG44774, lncRNA:CR42549, CG8858, fus,
FBgn0037010, asRNA:CR44960, CG34231, snoRNA:U3:9B, Lint-1, asp, fray, neur, asRNA:CR45682, CG4984, RPA1, trol, Ugalt, Vps2, Slbp, thoc5, CG1544, Dronc, Rac2, sordd1, Ugt302C1, CG7029, CG42458, tRNA:Asp-GTC-1-4, CG5004,
mir-4977, plum, kek1, CG11883, CG34015, spz, Ent1, msi, Tsp42Ee, Sox15, CG3420, CG3698, IntS9, RpS28b, Mtl, CG14683, IntS14, tio, CG2972, CG34132, mmy, CG30099, CG33514, BCAS2, Sec61gamma,
CG13390, Acn, asRNA:CR43425, CG5757, CG3625, CG42512, CG7011, p38a, Rpp14a, nop5, sxc, CG6928, comm, Lpin, soti, Pc, Pfdn5, shg, snoRNA:Me28S-C2645a, Ubi-p63E, Mgtor, bcd, Ect3, Hus1-like, CG10466,
ttv, ida, mRpL22, snoRNA:Psi18S-1275, Rab18, Hrd3, snoRNA:Psi18S-1295, CG12301, lncRNA:CR43301, Mondo, ERp44, egr, rl, LRR, EndoA, TfIIA-S, CG7878, PIG-B, Ac78C, MAN1, OstDelta, Glg1, Csk, Pde9, RpS19a,
CG9004, jagn, Mob2, phr6-4, asRNA:CR43463, HP4, Plod, Chro, asRNA:CR42547, CG15356, pont, CG14085, Idgf3, twr, CG5823, FBgn0035416, Ndc80, CG13895, CG8202, CG15601, mRpL2, Phyhd1, Coq9, Rlip, dlg1,
nonA, lncRNA:CR45643, pre-mod(mdg4)-J, Tmep, PolD2, CG17816, Tpr2, BNIP3, asRNA:CR45142, dve, Tgi, CtsL4, Sc2, dlp, sl, Sirt6, CG9795, NLaz, CG1927, GCC185, CG3337, CG34288, CG9213, mRpS21, Chd64,
FBgn0052226, ome, Ugt35A1, E2f1, Abcd1, CG8142, CG4267, lva, Sxl, Snx16, Dbp80, tbc, Arl4, RpL14, lncRNA:CR44589, CG10376, CG31808, Kpc1, CG32590, pug, FBgn0050497, gudu, CG1105, CG12010, Cpsf160,
eve, CkIalpha, CG1532, p53, snoRNA:U14:30Eb, LamC, sturkopf, drn, CG13901, asRNA:CR45134, CSN6, rgn, GLS, CG15533, px, CG17528, CG42566, Ttc19, lncRNA:CR45531, aPKC, CG14292, bol, Git, Spt, CG11964,
tacc, ND-ASHI, Gapvd1, Nhe3, CG31344, RpL30, CG15208, MED6, UbcE2H, sau, CG9010, egg, AspRS, Jwa, Bet1, snRNA:U12, Indy, Rnf11, CG3609, hry, CG12104, grh, CG3726, CG3857, Regnase-1,
Cbl, aop, ssp3, CG13032, lectin-22C, lqfR, CG5510, zfh2, fz4, MED25, Hsc70-4, GlcT, SPoCk, Septin1, Dysb, l(3)L1231, CG11409, CG6178, CG42526, mtgo, CG33177, Papss, Pat1, Su(z)12, ash2,
Ranbp16, CG7458, tRNA:iMet-CAT-1-5, wgn, Pdrg1, Fkbp14, Tet, CG32115, dj-1beta, msl-1, TTLL4A, Snapin, CG13124, CG6005, CG10353, UQCR-C1, KP78a, pum, CG9630, bam, CG1907, MFS16, dnk, Pdp1, FBgn0266526,
meso18E, Usp47, dsd, AnxB11, spi, CG17260, CG30100, mAcon1, CG15784, CG9784, CG3918, CG3038, CG7536, RpL27A, Srp19, CG4360, lncRNA:CR44733, Wdfy2, Acsl, CG9062, CG2519, TAF1C-like, Paip2, stmA, Alh,
Diap2, Dd, crm, p, CG30414, Atg3, MYPT-75D, Ltn1, CG4627, Srp54k, Dhod, lncRNA:CR45181, CG17327, hop, CG8642, CG10165, CG6454, RpS18, CG10462, CG3777, ytr, wdb, Tbp, CG12159, l(3)73Ah,
lncRNA:CR45297, Rpn11, Zwilch, tum, CG32647, inc, Abca3, CG13599, Sem1, dsx, IPIP, CG14629, Amph, Socs36E, CG2006, Syx18, Nup93-1, drk, Bruce, RpS23, mnb, RpL23A, MP1, T48, Ank2,
ems, CG8237, CCT4, Dph4, spel1, Sox102F, Su(var)2-HP2, Agps, pan, Atg16, CG14795, Arf6, Smu1, eEF1alpha1, cad, ATPCL, Elys, Inx7, CG11456, omd, drpr, CG7183, thr, CheA56a, brv3,
CG17597, Alg1, asRNA:CR45481, TfIIS, inaE, Enoph, croc, shv, Pfdn6, lap, Flad1, Mettl3, asRNA:CR45874, mir-4974, Lamtor4, CG30484, CG42306, CG2182, Akt, kel, lncRNA:CR45277, lncRNA:CR45472, lncRNA:CR45321, CG34033, gdl,
Ing5, asRNA:CR45804, PIG-M, Bre1, CG18170, snoRNA:Or-aca2, galla-1, RpL10Ab, Cox17, lncRNA:CR45355, zetaCOP, Nelf-A, CG31516, tweek, lab, asRNA:CR43467, Irk1, Stt3A, htk, mir-4978, CG7987, CG5877, cwo, CG13919, Phm,
pre-mod(mdg4)-W, CG10565, pre-mod(mdg4)-P, Mau2, lbk, CG31776, tsr, htt, spt4, CG16888, RhoL, Prosalpha3, CG12768, lds, FBgn0259704, bark, Mocs1, CG2614, CG30159, homer, lncRNA:CR45352, Syx17, spidey, Sema1b, bsf,
ATPsynCF6, polybromo, RpL18, CG11674, Rassf, CG5721, egh, CG8155, CG4502, dsx-c73A, Pex10, Rb97D, Hsp60A, FBgn0267727, asRNA:CR44512, CG5776, mars, Akap200, SCaMC, CG12384, FRG1, sloth2, CG32436, CG6791, CG4896,
CG5292, eIF4H1, BicD, CG9932, fzy, snoRNA:Me18S-C419, lncRNA:CR44713, alphaCOP, CG44194, CG13339, IntS1, Smyd3, Pka-C1, Ugt35C1, Ufd1, asRNA:CR44293, Mi-2, nero, CG14253, CG9547, RpL41, RpS27A, Thor, asRNA:CR43629, BORCS5,
Got2, CG42380, CG8135, asRNA:CR43243, spin, lncRNA:CR43496, Pomp, mus301, CG8064, CG14561, CG12909, MED27, CG2811, ScsbetaG, geminin, GstO1, Sec22, Tapdelta, roh, snoRNA:Or-CD11c, CG13185, CG7544, Spn42Db, alpha-Cat, Hpf1,
tank, CG17141, RpL7-like, CG11885, CG18809, CG33096, CG8089, mtd, Atg1, TRAM, Usp12-46, CG45263, asRNA:CR44429, Tctp, whd, Rad60, SkpB, foi, Coq7, RpL36, Cbs, CG30015, if, CG2202, tay,
CG5815, CG30496, CG42671, CG2017, CG1998, Gug, Piezo, CG30411, CG30466, Rab26, CG1764, Nop10, lncRNA:CR41257, Frl, IFT43, Rpn9, CG5653, Irc, beta'COP, Kr-h2, Npc2b, CG10098, lmgB, rngo, Rpn5,
D12, Kpc2, CG5180, CG11052, Sirup, mus101, rau, Hers, row, Hsp83, sm, Mur2B, Mmp1, lncRNA:CR45196, CG3847, l(3)psg2, Hsp26, lncRNA:CR33963, CG10600, Fmr1, lncRNA:CR44503, Rpt4, CG43102, lncRNA:CR43651, CG8765,
Usp7, Plc21C, Vps16A, SMSr, RpL31, Ars2, CG32533, alphaSnap, Cypl, Ugt49B1, Scgbeta, Ref1, CG42353, Girdin, CG30269, scramb2, IP3K1, grsm, CG33203, spirit, PAPLA1, Ald1, Atpalpha, Osbp, otk2,
Pym, Pop4, CG8389, RhoGAP18B, Pde8, Prp38, CG45428, fand, Dr, SNRPG, Trs20, CG17600, chico, CG3149, asRNA:CR45281, pad, Nedd4, sgl, beta-Man, CG42535, lncRNA:CR34044, CG2310, Vps29, frc, qless,
Sema1a, Creld, sw, CG7872, Tret1-1, eIF6, Rab2, His3:CG31613, CG5250, Tsp42El, rogdi, Orc4, CG3651, Vha36-1, CG6345, CG12316, Cp110, CG7791, CG5021, ImpL2, DUBAI, Pi3K21B, CG12702, Hr96, Past1,
Sf3b2, CG18428, ORMDL, mRpL33, CG12299, CG3618, MED14, eIF2Bepsilon, tkv, asRNA:CR45714, CG5913, CG9399, HSPC300, pnr, Phs, CG4612, Tsc1, CG7772, FBgn0039959, CG11825, Srp72, CG8892, Grp170, CG17841, CG11454,
Ptp69D, Atg14, Fpps, CngA, CG5515, TTLL5, CG32772, Fuca, Vha100-2, Oatp30B, Zyx, CG17002, CG9837, Spase22-23, spag, pho, Pex14, corolla, Psf1, blot, kra, C15, Polr2I, so, gus,
mRpL52, mRpL41, Kap-alpha1, sp3, vsg, CG9471, FBgn0027885, CG2608, kug, CG8306, Ada3, arr, bves, eya, Syx4, FBgn0058178, lbl, Mov10, PhKgamma, mkg-p, CG17078, spg, Fkbp12, CG42307, eIF4G2,
Lkb1, Ndf, RhoGEF3, RIOK1, Try29F, FBgn0033356, CG10341, emb, lncRNA:CR45363, Unc-76, CG11811, Lhr, lncRNA:CR43626, Hsp68, FBgn0260441, CG13097, Mybbp1A, HtrA2, dap, CysRS, CG31957, CG8531, ClpP, snama, BthD,
Sox21b, ATPsynF, CG11583, Dad1, moody, PCNA2, Rtf1, GEFmeso, snoRNA:Psi28S-3327a, CG17883, CG17574, CG33679, Nadk1b, RpL17, CG3437, asRNA:CR43257, Gip, GstE13, cv, CG12375, SIDL, Vps36, hay, lncRNA:CR46075, Mhcl,
Prosbeta2R2, mino, CG9945, Rabex-5, CG34347, svp, Cyp6a20, lncRNA:CR45269, Cirl, mrt, Tsp42Eq, snRNA:LU, Ogdh, Arfrp1, elB, Itpr, lola, lncRNA:CR43765, Tsp5D, CG13501, Pgant3, msk, CG45092, AnxB9, dikar,
MED17, Tango5, mRpL24, lncRNA:CR43686, sdt, wmd, dom, Nup214, c12.1, AANATL7, CG8611, Cdc42, CG34348, FBgn0261014, CG3091, lncRNA:CR44032, CG5953, bocks, FBgn0264751, Uev1A, CG5080, peb, Nmda1, Cln7, rols,
AOX1, RpL10, dco, fabp, tRNA:Glu-TTC-1-4, edl, Mrgn1, Cdk12, mus201, Aplip1, tRNA:Thr-AGT-1-4, Mal-A5, KrT95D, CG8814, c11.1, CR43240, elav, CG13088, l(3)mbt, CG31388, CG7565, lncRNA:CR46009, SCCRO3, GstD1, wap,
BBS1, Nuf2, mRpS16, CG9875, Pdss2, anne, CG1172, DnaJ-H, Cdc16, TfIIA-L, CG3036, Kmn2, GstE12, Bub3, mdu, CG7627, Elp5, CG17493, CG11357, CG5056, Reph, CG9300, SamDC, dmt, Nle,
Npc1a, Cse1, mir-994, CG10984, hyd, DCTN2-p50, ATPsynbeta, fok, cmet, lncRNA:CR43716, MKP-4, CG15362, CrebA, lncRNA:CR44754, fal, LysX, CG6294, CG8671, CG9372, ncd, Klp10A, mRpS6, mfrn, Bx, CG13698,
mRpL13, sun, shakB, Glys, N, BORCS6, sncRNA:641, CG5973, Jra, CG13907, RpL37-1, Chc, bgcn, FBgn0265434, br, CG4629, Sirt4, Cul5, CG2247, Tpt, CG7137, Sf3b6, LysRS, RpS14b, PTPMT1,
l(2)k01209, vig, Mvl, FBgn0267912, ca, CG31626, Sam-S, Su(P), ric8a, FBgn0037636, icln, CG13506, Gmd, Ube4B, cdm, Sld5, lncRNA:CR43900, asRNA:CR42254, mei-S332, Rab14, Uhg1, lncRNA:CR46268, CG45065, Naa15-16, RpS10b,
Dhc64C, Mapmodulin, fsd, AnxB10, Gp150, CG34150, cdi, Tm1, CG43191, CG9406, Lip4, CG32075, Pyroxd1, SmE, Ubc6, Cdc27, CG5439, CG4707, Imp, FBgn0044510, CG4313, Dg, Pcif1, CIA30, CG7694,
SmD1, Hipk, Ssb-c31a, CG4822, Delta, Cyp6a8, bowl, mir-275, CG8613, grn, mir-4968, Ubqn, Cdc37, CG10660, CG31223, Cyp1, CtBP, CycD, CG18135, CG17982, mir-4955, Map205, CG3744, pst, His4:CG31611,
dpr20, RpL7A, Swip-1, Set1, fs(1)K10, Anp, Oga, Usp10, HDAC1, Sfp26Ad, Actn, mask, mys, Esyt2, Clic, CG15083, Tim10, alien, CG3356, caup, RpS27, vimar, CG42340, CG44040, CG1648,
tara, CG13018, Pepck1, FoxK, CG18749, MED19, unc, psq, cana, CG42837, Kif3C, FBgn0263740, CG5916, ERR, fz2, en, CG10274, l(2)k09848, CG31064, CG11710, AGO3, CG18011, Cht7, snf, Pka-R1,
CG15120, CG14879, disco, CG34203, lncRNA:CR45474, CG17660, Klp64D, Herc4, Taf12, roq, CG8173, Gpo1, Rab3GAP1, l(3)neo38, snoRNA:2R:9445410, CG4887, Ilk, FASN1, Cds, ms(3)K81, tsh, Liprin-alpha, CG11178, CR44383, CG4949,
CG30460, mia, CG11109, l(3)04053, CG10418, lncRNA:CR31044, Tlk, Spt20, dpp, CG9344, Ubr3, CG15211, bug, PlexA, DhpD, SWIP, Fur1, His4r, snoRNA:Me28S-C2645b, CG3294, Mcad, CG42240, p130CAS, LanB1, GramD1B,
CG15445, eIF1, Iswi, Orc5, CG4297, CG8399, CG9360, CG3631, asRNA:CR43470, CG11655, Nab2, srw, glob1, CG10874, Tfb4, CG12290, CG31224, CG3815, asRNA:CR45738, CalpA, CG12177, scaRNA:MeU1b-A234, Tmx3, svr, Cnx99A,
lncRNA:CR45637, CG1571, ATPsynC, Prp5, Hr38, Mbs, Ae2, SERCA, Aduk, CG7728, Or88a, cora, MESK2, elg1, CG31751, CG8833, nmo, Lk6, Prx2, Secp43, CG14818, CG5611, Bacc, Efa6, skd,
PPP4R2r, Mlc-c, CG31140, Vamp7, rgr, jp, CG32486, wac, snoRNA:Me18S-A425, Hmgs, Sms, CG14757, CG33144, ND-49, Cdc7, Psa, CG12895, CG44242, CG14478, CG15717, Nipsnap, hrm, CG15528, Megf8, Rbm13,
kuz, pod1, CG1236, CG5853, tRNA:Ile-AAT-1-9, snoRNA:Or-CD11a, Gp93, Kdm5, Pvf3, CG7182, FucTB, lncRNA:CR44714, Wdr37, Tbc1d8-9, Sdb, snoRNA:M, CG12065, fy, Spn27A, Dap160, Gs2, lncRNA:CR45018, Ugt37D1, vari, Snap29,
CG1677, lncRNA:CR44974, CG6983, CG6891, Wdr33, RpL24, Tep4, Sec31, Ance, CG3434, CG14971, CG1492, toc, Spt6, CG6621, Tomosyn, CG45069, Pbp95, CG11263, SC35, lncRNA:CR43148, asRNA:CR44989, aph-1, CG9498, CG42788,
Muted, CG9008, tws, trio, Yeti, ATP7, smash, CG7149, Mcm2, Hydr2, eRF3, cno, SPARC, Mkp3, CR40190, dock, GstE3, Cbp53E, ebd2, CG13896, lncRNA:CR45267, CG13784, CG10866, CG4619, mRpL18,
CG30020, Hgsnat, CG6565, ro, CG9302, CG13096, lncRNA:CR44825, Cisd2, CG42372, lncRNA:CR44209, CG17294, GstE10, r2d2, lncRNA:CR44933, RpL26, pyd, CG17219, lncRNA:CR43995, CG34001, snRNP-U1-C, Dolk, mRpS23, nAChRbeta3, ZAP3, CG31100,
CG41128, ihog, imd, Eph, snoRNA:Me18S-A1576, asRNA:CR46005, Fim, CG10737, Ercc1, Nagk, r, smp-30, Arpc1, CG30046, how, CG32365, lncRNA:CR44299, Gsc, CG5114, CG15019, CG42542, Tnks, BubR1, Rpn10, CG4586,
CG3548, ush, snoRNA:Psi28S-2626, Slu7, Chi, Lip3, CdGAPr, Doc1, CG44249, bonsai, Bap60, Hph, Cpr, gce, NAT1, scyl, Cyt-b5, Rap1, stc, AP-1mu, CG4733, Reck, lncRNA:CR45166, MESR3, bai,
Orai, CG2931, snoRNA:Psi18S-525a, CG11414, RpS7, Prx4, CG32599, CG10321, CG3045, OXA1L, Pngl, PpV, DnaJ-60, ifc, CG32243, CG13117, Herp, Slh, Rif1, CG2059, magu, pbl, RhoGAP16F, Egfr, ATPsynD,
lncRNA:CR42657, Mgat4a, CCT5, Glo1, ATP8B, ATPsyngamma, lncRNA:CR45805, Ctr9, beta-PheRS, sncRNA:204, CG1607, Ppt1, Myb, alpha-Spec, Tmhs, Sar1, tRNA:Pro-CGG-2-3, Nup50, l(1)G0320, Ten-m, CG2218, tefu, spict, CG13921, snoRNA:Me28S-U3344a,
c(3)G, CG15111, CG45088, lncRNA:CR46229, Toll-7, Rcd4, CG7639, RhoGDI, P5CDh1, HisT, MBD-like, Hecw, Rpn1, step, nkd, Epp, zfh1, CG11396, Arfip, baz, InR, Scsalpha2, Bug22, Smr, Mkk4,
Mccc2, CG13326, dgt1, Blos4, hrg, Cul4, vas, lncRNA:CR45660, fkh, CG32313, CG2100, unc-13, CG8500, Ykt6, RpLP2, cyst, aay, Trf2, Faf2, asRNA:CR42871, CG6153, Prosalpha5, FBgn0284250, CG33494, Su(z)2,
Ns2, RhoGAPp190, Taz, pit, atos, CG18259, Pp1-87B, CG11050, COX8, COX7C, CG1628, lncRNA:CR43144, Hnf4, tral, for, CG42336, flfl, Srg3, mod(mdg4), CR45315, ana, RpS19b, CG10383, Ets21C, Invadolysin,
CG17646, CG4496, Wdr92, daed, Eb1, Kdm2, CG3009, CG14322, CG13220, CG12849, Pex13, Roc2, Wdr62, bs, mei-P26, dhd, CG15011, CG12379, CG8079, RpL34b, hiw, Ac76E, Gcn5, Nepl20, Pex19,
PGAP1, CG8924, Synj, pxb, Vha55, CG5504, CG1703, Claspin, Dab, CG7227, snoRNA:Psi28S-2444, ClC-c, tutl, Golgin245, Syx13, shi, Vha68-2, BTBD9, S, CG11882, mago, Sec16, koi, CG7950, CG8034,
MrgBP, CG15160, Spn, Ire1, FBgn0001981, CG3104, CG30273, EloA, Cdc14, crol, MFS14, Dp1, Mppe, CG16787, CG3862, CG13982, d4, E2f2, CG15465, Hsp70Ba, CG44001, CG11398, mRpL53, Ppcdc, mura,
regucalcin, Cmpk, CG44000, alpha-Catr, CBP, mir-4962, mxt, srl, kek5, Ero1L, Cchl, gas, asRNA:CR45121, Cyt-c1, eIF3a, Nubp2, CG32982, CG5112, eIF2Bdelta, tko, sug, Scr, CG11617, Sfmbt, gek,
slgA, Zw, CG16989, mRpS26, CG1513, CG42361, CG9752, CG34376, CG1265, Dpit47, Shc, CG10348, CG32767, Hr39, CG7556, dod, tna, egl, trx, trh, msl-3, Bicra, ND-MWFE, CG15877, Tim8,
Xbp1, Pvr, DIP-epsilon, CG2691, prg, Sema2a, CIAPIN1, eIF4EHP, Inos, lama, Antp, Zcchc7, p23, asRNA:CR45131, CG10338, CG13551, ND-51, hang, CG11790, Tsen34, SdhD, bys, Arglu1, nolo, CG14286,
CG34117, Aatf, TppII, CG1835, CG10343, Uhg4, DCTN1-p150, IP3K2, dpr1, CG17264, SsRbeta, THG, Pvf2, FBgn0265180, CG18622, pdm3, CG1888, fog, ninaG, bip1, U2A, CG45086, Ttc1, clu, CG4497,
lncRNA:CR44556, CG33169, MAPk-Ak2, Poxm, peng, Pex11ab, Pdk1, Nf1, Oatp74D, Nup160, RpS8, barc, Oda, CG9171, Usp30, CG15814, Hacd2, Mgat2, Optix, wcy, CG31688, Cnep1r2, Lar, RpL13, ctp,
CG3808, Lnk, Tnpo-SR, DPCoAC, RhoU, PGRP-LF, Ggamma1, Rim2, CG7739, ftz-f1, Utx, east, Inx2, MED30, wkd, FBgn0003888, Art1, PNPase, mir-8, Men-b, Myc, CG10147, l(1)G0289, Sumo, Pal1,
CG1092, CR43158, RpL7, CenB1A, Pten, GAPcenA, CG17683, spen, Rae1, HmgD, Sgf29, Tob, FBgn0014002, lncRNA:CR45245, Ubi-p5E, CG6833, RpL27, asRNA:CR45895, PNUTS, Ulp1, Pak3, CG7130, Sec13, rin, lncRNA:CR44763,
lncRNA:CR44723, CG10444, Cap-D2, SMC2, CG10068, NSD, enc, CG4630, CG16721, scaRNA:MeU5-G38, waw, CSN3, RpL11, RanGAP, PheRS-m, LanA, CG12093, Reg-5, Ranbp21, E5, Haspin, shot, CG33331, CG42394, Pgd,
CG4537, stl, Pkc98E, asRNA:CR44367, MFS15, CG6845, Rab5, orion, CG7988, CG17490, Gprk1, CG14650, RpLP0-like, MED16, CG14207, Sh3beta, Chchd2, GatA, wun, Nurf-38, CG13531, CG4558, CG11755, Tak1, CG1622,
CG6966, POSH, lncRNA:CR44127, nej, Uba3, Taldo, NANS, CG11723, RpL32, CG7810, Ocrl, 140up, eIF2Bbeta, mRpL55, Tsp96F, AcCoAS, pk, pigs, botv, CG11788, MESR4, Nrt, dnc, pre-mod(mdg4)-T, CG9281,
CG5569, Rad23, CG9304, CG11983, ball, robo1, CG6962, Ctns, Nipped-A, qtc, CG18213, swa, mRpL10, AP-1sigma, E(bx), corn, JhI-26, RpS9, Mrp4, Eogt, CG33791, Vsx2, Tsp86D, Josd, CG12025,
Ubr1, GstT3, lncRNA:CR46006, PTP-ER, CG46319, Cyp6u1, snoRNA:Psi28S-3342, kdn, Kdm3, tgo, lncRNA:CR45939, Fer2LCH, Rab40, CG11658, CG46310, CG8726, FBgn0053199, eIF4E6, brk, Daxx, CG33217, CG12112, amon, Rab32, Polr1D,
Atxn7, PRAS40, Su(var)205, CG32280, DnaJ-1, Sobp, mld, Mcm6, Pde11, Lamp1, Diap1, Crk, CG14414, CtsL1, CG33672, CG10479, CG12107, Kank, CG1416, tea, Mvb12, CG42806, mamo, CG3430, SREBP,
CG32137, CG11444, brm, CG46312, Atg2, Grip84, KLHL18, UQCR-C2, PolrMT, ZnT63C, FBgn0261353, OtopLa, yuri, Polr2H, asRNA:CR45612, vvl, da, FBgn0028336, Nf-YB, CG3902, CG17721, bbg, CG5087, CG13631, M1BP,
CG1354, lace, Gyc76C, cold, Pisd, CG2162, Sema2b, PNKP, lncRNA:CR44759, Tango11, Svil, 14-3-3zeta, Fili, dmrt93B, tRNA:Ala-TGC-1-1, Vps28, CG31974, stx, Galphao, Galphaf, Hacl, ab, Sec23, Tom20, CG4820,
Hem, Asx, ldd, GILT1, CG10747, kud, CG9154, CG34325, snoRNA:Or-CD8, Nrg, kat80, CG6106, CG43658, lncRNA:CR44814, ssp2, scf, daw, Bsg, CG18549, ZnT86D, Trmt6, Sans, lolal, GstE8, Lac,
CG9799, Marf1, CG4853, Sos, Vha16-5, lbe, Rab23, CG7530, asRNA:CR45611, CG7879, blow, Hsp22, frj, Asph, coro, CG5715, CG15739, Coq4, CG4174, CG3061, CG11638, CG3764, lncRNA:CR45463, Jarid2, snoRNA:185,
CG4294, CG4049, CG3021, CG6583, hpo, Pask, asRNA:CR43833, CG11857, RpL9, PolZ2, CG3566, RpS16, RpL21, CG42497, CG12896, Rheb, Spf45, Pvf1, CG4975, Ptp99A, Ntan1, twin, CG4119, RN-tre, SelR,
asRNA:CR44030, trem, COX5A, vtd, CG31431, CG34310, FBgn0038421, Arl1, FBgn0259705, sti, CG3632, Su(var)2-10, CG6707, sr, Cdk9, pzg, CG4301, olf186-M, CG9839, l(1)G0004, Sk2, tRNA:Val-TAC-1-1, Sap47, La, Hil,
kek4, CG13430, Ptip, CG15747, CG17625, Nnk, Dgk, cact, CG7484, Chsy, Pcyt1, CG6051, lncRNA:CR45820, tsu, CG8243, Dh44-R2, CG12123, Fsn, RluA-1, jumu, sowah, slmo, CG6511, FBgn0004364, Rnf146,
CG12929, RpS29, NetA, Ent2, B-H1, CG43163, mRpL47, CG12402, stg, ago, eff, Xrp1, gzl, CG17224, FBgn0082953, CG14440, Cp190, lncRNA:CR45201, Ndae1, Zdhhc8, snoRNA:Me18S-C1968, Fer1HCH, CG12567, Ufc1, Zif,
vap, PlexB, Mnat9, C1GalTA, Map60, asRNA:CR45009, Elp2, 4E-T, RpS20, E(z), Pink1, su(w[a]), Sac1, unk, repo, CG10802, SerT, CG8728, CG14853, mthl2, ap, Rpt2, Ip6k, lncRNA:CR46094, CG31759,
Ehbp1, hfp, pnut, CG31678, mir-9373, CG15387, JhI-21, CG7745, ND-MLRQ, CG12099, Ank, heph, MED1, shn, Ctf4, Sema5c, BOD1, CG33111, Sdc, FBgn0263039, lncRNA:CR43907, loco, CG15082, Syngr, Seipin,
CG17896, CG6766, CG1827, Slmap, CG1774, Aprt, CG46306, CG6094, FBgn0028974, enok, snoRNA:Me18S-A469, Afti
